Substance-Related Disorders
Homo sapiens, DisGeNET, curated associations

UMLS: C0236969
Class: Mental or Behavioral Dysfunction

Associated genes (115):
- ADARB2 (adenosine deaminase RNA specific B2 (inactive)): score 0.30; CTD; 1 papers
- ATP1B1 (ATPase Na+/K+ transporting subunit beta 1): score 0.30; CTD; 1 papers
- CDH13 (cadherin 13): score 0.30; CTD; 1 papers
- CFTR (CF transmembrane conductance regulator): score 0.30; CTD; 1 papers
- CHRM2 (cholinergic receptor muscarinic 2): score 0.30; CTD; 1 papers
- CHRNA5 (cholinergic receptor nicotinic alpha 5 subunit): score 0.30; CTD; 1 papers
- CNR1 (cannabinoid receptor 1): score 0.30; CTD; 3 papers
- CYP2D6 (cytochrome P450 family 2 subfamily D member 6 (gene/pseudogene)): score 0.30; CTD; 1 papers
- DDX1 (DEAD-box helicase 1): score 0.30; CTD; 1 papers
- DNAH8 (dynein axonemal heavy chain 8): score 0.30; CTD; 1 papers
- DOCK1 (dedicator of cytokinesis 1): score 0.30; CTD; 1 papers
- DRD2 (dopamine receptor D2): score 0.30; CTD; 1 papers
- DSCAM (DS cell adhesion molecule): score 0.30; CTD; 1 papers
- EHHADH (enoyl-CoA hydratase and 3-hydroxyacyl CoA dehydrogenase): score 0.30; CTD; 1 papers
- ETV6 (ETS variant transcription factor 6): score 0.30; CTD; 1 papers
- FAAH (fatty acid amide hydrolase): score 0.30; CTD; 2 papers
- FHIT (fragile histidine triad diadenosine triphosphatase): score 0.30; CTD; 1 papers
- GRIA4 (glutamate ionotropic receptor AMPA type subunit 4): score 0.30; CTD; 1 papers
- GRIK2 (glutamate ionotropic receptor kainate type subunit 2): score 0.30; CTD; 1 papers
- GRM5 (glutamate metabotropic receptor 5): score 0.30; CTD; 1 papers
- GRM7 (glutamate metabotropic receptor 7): score 0.30; CTD; 1 papers
- INSR (insulin receptor): score 0.30; CTD; 1 papers
- AFF3 (ALF transcription elongation factor 3): score 0.30; CTD; 1 papers
- ABLIM1 (actin binding LIM protein 1): score 0.30; CTD; 1 papers
- MSRA (methionine sulfoxide reductase A): score 0.30; CTD; 1 papers
- MYO6 (myosin VI): score 0.30; CTD; 1 papers
- NPY (neuropeptide Y): score 0.30; CTD; 1 papers
- NRCAM (neuronal cell adhesion molecule): score 0.30; CTD; 1 papers
- OPRD1 (opioid receptor delta 1): score 0.30; CTD; 2 papers
- OPRM1 (opioid receptor mu 1): score 0.30; CTD; 1 papers
- PBX1 (PBX homeobox 1): score 0.30; CTD; 1 papers
- PDE1C (phosphodiesterase 1C): score 0.30; CTD; 1 papers
- PMAIP1 (phorbol-12-myristate-13-acetate-induced protein 1): score 0.30; CTD; 1 papers
- PRKCE (protein kinase C epsilon): score 0.30; CTD; 1 papers
- PRKCH (protein kinase C eta): score 0.30; CTD; 1 papers
- QSOX1 (quiescin sulfhydryl oxidase 1): score 0.30; CTD; 1 papers
- RAD51B (RAD51 paralog B): score 0.30; CTD; 1 papers
- SLC6A4 (solute carrier family 6 member 4): score 0.30; CTD; 1 papers
- SLC10A2 (solute carrier family 10 member 2): score 0.30; CTD; 1 papers
- SLC22A3 (solute carrier family 22 member 3): score 0.30; CTD; 1 papers
- EIPR1 (EARP complex and GARP complex interacting protein 1): score 0.30; CTD; 1 papers
- CSRP3 (cysteine and glycine rich protein 3): score 0.30; CTD; 1 papers
- BCAR3 (BCAR3 adaptor protein, NSP family member): score 0.30; CTD; 1 papers
- MKNK1 (MAPK interacting serine/threonine kinase 1): score 0.30; CTD; 1 papers
- PRPF4 (pre-mRNA splicing tri-snRNP complex factor PRPF4): score 0.30; CTD; 1 papers
- PIWIL1 (piwi like RNA-mediated gene silencing 1): score 0.30; CTD; 1 papers
- NRXN3 (neurexin 3): score 0.30; CTD; 1 papers
- AKAP7 (A-kinase anchoring protein 7): score 0.30; CTD; 1 papers
- CXCL14 (C-X-C motif chemokine ligand 14): score 0.30; CTD; 1 papers
- CHD1L (chromodomain helicase DNA binding protein 1 like): score 0.30; CTD; 1 papers
- SLK (STE20 like kinase): score 0.30; CTD; 1 papers
- FARP1 (FERM, ARH/RhoGEF and pleckstrin domain protein 1): score 0.30; CTD; 1 papers
- PATJ (PATJ crumbs cell polarity complex component): score 0.30; CTD; 1 papers
- ABCC4 (ATP binding cassette subfamily C member 4 (PEL blood group)): score 0.30; CTD; 1 papers
- KLF12 (KLF transcription factor 12): score 0.30; CTD; 1 papers
- PLA2R1 (phospholipase A2 receptor 1): score 0.30; CTD; 1 papers
- LIMCH1 (LIM and calponin homology domains 1): score 0.30; CTD; 1 papers
- SAMD4A (sterile alpha motif domain containing 4A): score 0.30; CTD; 1 papers
- XPO6 (exportin 6): score 0.30; CTD; 1 papers
- FKBP15 (FKBP prolyl isomerase family member 15): score 0.30; CTD; 1 papers
- SYNE1 (spectrin repeat containing nuclear envelope protein 1): score 0.30; CTD; 1 papers
- RHBDD3 (rhomboid domain containing 3): score 0.30; CTD; 1 papers
- TIAM2 (TIAM Rac1 associated GEF 2): score 0.30; CTD; 1 papers
- FAM184B (family with sequence similarity 184 member B): score 0.30; CTD; 1 papers
- CTNNA3 (catenin alpha 3): score 0.30; CTD; 1 papers
- CD274 (CD274 molecule): score 0.30; CTD; 1 papers
- NME7 (NME/NM23 family member 7): score 0.30; CTD; 1 papers
- POLR1D (RNA polymerase I and III subunit D): score 0.30; CTD; 1 papers
- SLC45A2 (solute carrier family 45 member 2): score 0.30; CTD; 1 papers
- MPC1 (mitochondrial pyruvate carrier 1): score 0.30; CTD; 1 papers
- CHCHD3 (coiled-coil-helix-coiled-coil-helix domain containing 3): score 0.30; CTD; 1 papers
- APPL2 (adaptor protein, phosphotyrosine interacting with PH domain and leucine zipper 2): score 0.30; CTD; 1 papers
- CCDC91 (coiled-coil domain containing 91): score 0.30; CTD; 1 papers
- PACS1 (phosphofurin acidic cluster sorting protein 1): score 0.30; CTD; 1 papers
- FRMD4A (FERM domain containing 4A): score 0.30; CTD; 1 papers
- WDR11 (WD repeat domain 11): score 0.30; CTD; 1 papers
- PARVA (parvin alpha): score 0.30; CTD; 1 papers
- MYO5C (myosin VC): score 0.30; CTD; 1 papers
- TENM2 (teneurin transmembrane protein 2): score 0.30; CTD; 1 papers
- GBA3 (glucosylceramidase beta 3 (gene/pseudogene)): score 0.30; CTD; 1 papers
- XYLT1 (xylosyltransferase 1): score 0.30; CTD; 1 papers
- CSMD1 (CUB and Sushi multiple domains 1): score 0.30; CTD; 1 papers
- CDCP1 (CUB domain containing protein 1): score 0.30; CTD; 1 papers
- PCDH15 (protocadherin related 15): score 0.30; CTD; 1 papers
- FAM184A (family with sequence similarity 184 member A): score 0.30; CTD; 1 papers
- ZNF385D (zinc finger protein 385D): score 0.30; CTD; 1 papers
- TTC21B (tetratricopeptide repeat domain 21B): score 0.30; CTD; 1 papers
- THSD4 (thrombospondin type 1 domain containing 4): score 0.30; CTD; 1 papers
- SEMA6D (semaphorin 6D): score 0.30; CTD; 1 papers
- CSRNP3 (cysteine and serine rich nuclear protein 3): score 0.30; CTD; 1 papers
- ZNF606 (zinc finger protein 606): score 0.30; CTD; 1 papers
- FHOD3 (formin homology 2 domain containing 3): score 0.30; CTD; 1 papers
- COLEC12 (collectin subfamily member 12): score 0.30; CTD; 1 papers
- LRMDA (leucine rich melanocyte differentiation associated): score 0.30; CTD; 1 papers
- RTL6 (retrotransposon Gag like 6): score 0.30; CTD; 1 papers
- HYCC1 (hyccin PI4KA lipid kinase complex subunit 1): score 0.30; CTD; 1 papers
- AGBL4 (AGBL carboxypeptidase 4): score 0.30; CTD; 1 papers
- ZNF804A (zinc finger protein 804A): score 0.30; CTD; 1 papers
- CADPS2 (calcium dependent secretion activator 2): score 0.30; CTD; 1 papers
- SLC2A13 (solute carrier family 2 member 13): score 0.30; CTD; 1 papers
- XKR4 (XK related 4): score 0.30; CTD; 1 papers
- CSMD3 (CUB and Sushi multiple domains 3): score 0.30; CTD; 1 papers
- ANO4 (anoctamin 4): score 0.30; CTD; 1 papers
- BPIFA2 (BPI fold containing family A member 2): score 0.30; CTD; 1 papers
- MACROD2 (mono-ADP ribosylhydrolase 2): score 0.30; CTD; 1 papers
- MPP7 (MAGUK p55 scaffold protein 7): score 0.30; CTD; 1 papers
- SPMIP5 (sperm microtubule inner protein 5): score 0.30; CTD; 1 papers
- LDLRAD3 (low density lipoprotein receptor class A domain containing 3): score 0.30; CTD; 1 papers
- OR51E1 (olfactory receptor family 51 subfamily E member 1): score 0.30; CTD; 1 papers
- C19orf18 (chromosome 19 open reading frame 18): score 0.30; CTD; 1 papers
- ZNF366 (zinc finger protein 366): score 0.30; CTD; 1 papers
- CERS6 (ceramide synthase 6): score 0.30; CTD; 1 papers
- HSPA12A (heat shock protein family A (Hsp70) member 12A): score 0.30; CTD; 1 papers
- TMPRSS7 (transmembrane serine protease 7): score 0.30; CTD; 1 papers
- C5orf63 (chromosome 5 open reading frame 63): score 0.30; CTD; 1 papers
